GO term: clustering of voltage-gated calcium channels
Species: Drosophila melanogaster
Database: Gene Ontology annotations
Description: The process in which voltage-gated calcium channels become localized together in high densities.
Identifier: GO:0070073
Synonyms: clustering of voltage gated calcium channels; clustering of voltage-dependent calcium channels; voltage-gated calcium channel clustering
Parent terms: is a neuronal ion channel clustering
Aspect: biological process
Evidence codes: IBA biological aspect of ancestor; IMP mutant phenotype

Genes annotated directly (2):
- fusl (fuseless): involved in, IMP PMID:18385325; IBA
- Rim (Rab3 interacting molecule): involved in, IMP PMID:23175814
